GO term: regulation of glycogen catabolic process
Species: Bos taurus
Database: Gene Ontology annotations
Description: Any process that modulates the frequency, rate or extent of the chemical reactions and pathways resulting in the breakdown of glycogen.
Identifier: GO:0005981
Synonyms: regulation of glycogen breakdown; regulation of glycogen catabolism; regulation of glycogen degradation; regulation of glycogenolysis
Parent terms: is a regulation of carbohydrate catabolic process; is a regulation of glycogen metabolic process
Regulates: regulates glycogen catabolic process
Child terms with annotated genes: negative regulation of glycogen catabolic process (1); positive regulation of glycogen catabolic process (1)
Aspect: biological process
Evidence codes: IEA electronic annotation

Genes annotated directly (1):
- PPP1R3B (protein phosphatase 1 regulatory subunit 3B): involved in, IEA

Further genes annotated to more specific terms (1):
- PHKA1 (phosphorylase kinase regulatory subunit alpha 1)
